Gene set: Mouse 167 L2/3 IT ENTl
Species: Mus musculus
Database: Enrichr library Allen Brain Atlas 10x scRNA 2021
Set type: marker genes of a cell type
Resource: https://portal.brain-map.org/

Up-regulated or higher (14):
Jpt1, Xist, Ptpro, Slc16a7, Limd2, Mapk3, Fam3c, Hace1, Ackr1, Epha10, Gpx1, Slc30a3, Ypel2, Rab40b

Down-regulated or lower (6):
- Arhgap26 (Rho GTPase activating protein 26)
- Cacna2d3 (calcium channel, voltage-dependent, alpha2/delta subunit 3)
- Etl4 (enhancer trap locus 4)
- Khdrbs3 (KH domain containing, RNA binding, signal transduction associated 3)
- Mtus2 (microtubule associated tumor suppressor candidate 2)
- Nfix (nuclear factor I/X)
